# NONHSAG008567

Organism: Homo sapiens
Source: miEAA, NPInter mature

microRNAs (23):
hsa-miR-4644, hsa-miR-876-5p, hsa-miR-486-3p, hsa-miR-93-3p, hsa-miR-450a-1-3p, hsa-miR-129-2-3p, hsa-miR-490-3p, hsa-miR-3167, hsa-miR-30d-3p, hsa-miR-186-3p, hsa-miR-409-5p, hsa-miR-106a-3p, hsa-miR-20b-3p, hsa-miR-526b-3p, hsa-miR-3666, hsa-miR-371a-3p, hsa-miR-30e-3p, hsa-miR-488-3p, hsa-miR-129-5p, hsa-miR-30b-3p, hsa-miR-106b-3p, hsa-miR-130a-3p, hsa-miR-519d-3p
